Organism: Rattus norvegicus
Source: Rat Genome Database disease ontology annotations
Evidence codes: ISO sequence orthology

Genes annotated directly (1):
- Psenen (presenilin enhancer gamma secretase subunit): ISO from OMIM; ISO from ClinVar PMID:20929727

Disease: Familial Acne Inversa 2
Identifier: DOID:9001644
Synonyms: ACNINV2; familial acne inversa 2, with or without Dowling-Degos disease
Parent terms: is a Familial Hidradenitis Suppurativa
